# Cholesterol Influx

Organism: Homo sapiens
Source: miEAA, TAM Function precursor

microRNAs (2):
- hsa-mir-27a
- hsa-mir-27b
